# Coxsackievirus A13 3d

Organism: Homo sapiens
Source: Enrichr library Virus-Host PPI P-HIPSTer 2020
Set type: human proteins that interact, or are predicted to interact, with a virus or viral protein
Resource: http://phipster.org/

Genes (32):
- ICAM1 (intercellular adhesion molecule 1)
- ING2 (inhibitor of growth family member 2)
- TAP2 (transporter 2, ATP binding cassette subfamily B member)
- YWHAB (tyrosine 3-monooxygenase/tryptophan 5-monooxygenase activation protein beta)
- HDAC1 (histone deacetylase 1)
- YWHAH (tyrosine 3-monooxygenase/tryptophan 5-monooxygenase activation protein eta)
- CUL3 (cullin 3)
- ELAVL1 (ELAV like RNA binding protein 1)
- SFN (stratifin)
- CD8A (CD8 subunit alpha)
- CUL1 (cullin 1)
- BRCA1 (BRCA1 DNA repair associated)
- MSN (moesin)
- HSPA4 (heat shock protein family A (Hsp70) member 4)
- TRIB3 (tribbles pseudokinase 3)
- EGFR (epidermal growth factor receptor)
- TP53 (tumor protein p53)
- APP (amyloid beta precursor protein)
- YWHAQ (tyrosine 3-monooxygenase/tryptophan 5-monooxygenase activation protein theta)
- BAG3 (BAG cochaperone 3)
- YWHAZ (tyrosine 3-monooxygenase/tryptophan 5-monooxygenase activation protein zeta)
- YWHAG (tyrosine 3-monooxygenase/tryptophan 5-monooxygenase activation protein gamma)
- CYC1 (cytochrome c1)
- SESN1 (sestrin 1)
- CDK2 (cyclin dependent kinase 2)
- SQSTM1 (sequestosome 1)
- NPM1 (nucleophosmin 1)
- GRB2 (growth factor receptor bound protein 2)
- PVR (PVR cell adhesion molecule)
- UBC (ubiquitin C)
- STAT3 (signal transducer and activator of transcription 3)
- ATM (ATM serine/threonine kinase)
